Organism: Homo sapiens
Source: miEAA, miRBase Seed family mature

microRNAs (2):
- hsa-miR-6511b-5p
- hsa-miR-6811-5p

microRNA set: UGCAGGC
